oxidoreductase activity, acting on CH-OH group of donors
Candida albicans SC5314, Gene Ontology annotations

Catalysis of an oxidation-reduction (redox) reaction in which a CH-OH group act as a hydrogen or electron donor and reduces a hydrogen or electron acceptor.

Identifier: GO:0016614
Parent terms: is a oxidoreductase activity
Child terms with annotated genes: lactate dehydrogenase activity (4); malate dehydrogenase activity (4); oxidoreductase activity, acting on the CH-OH group of donors, NAD or NADP as acceptor (77); oxidoreductase activity, acting on the CH-OH group of donors, cytochrome as acceptor (4); oxidoreductase activity, acting on the CH-OH group of donors, oxygen as acceptor (2); oxidoreductase activity, acting on the CH-OH group of donors, quinone or similar compound as acceptor (1); hexitol dehydrogenase activity (1); (2R)-oxo-acid reductase activity (3); (S)-2-hydroxyglutarate dehydrogenase activity (1)
Aspect: molecular function
Evidence codes: IEA electronic annotation

Genes annotated directly (2):
- CAALFM_CR07250CA (uncharacterized protein): enables, IEA
- ZWF1 (glucose-6-phosphate dehydrogenase): enables, IEA

Further genes annotated to more specific terms (80):
- ADH1 (Adh1p)
- ADH2 (alcohol dehydrogenase)
- ADH4 (Adh4p)
- ALO1 (D-arabinono-1,4-lactone oxidase)
- ARA1 (D-arabinose 1-dehydrogenase (NAD(P)(+)))
- ARD (Ardp)
- ARO1 (Aro1p)
- AYR1 (acylglycerone-phosphate reductase)
- AYR2 (Ayr2p)
- CAALFM_C100630WA (uncharacterized protein)
- CAALFM_C105990CA (uncharacterized protein)
- CAALFM_C106720CA (uncharacterized protein)
- CAALFM_C114430CA (uncharacterized protein)
- CAALFM_C201630WA (uncharacterized protein)
- CAALFM_C205560WA (uncharacterized protein)
- CAALFM_C206710WA (uncharacterized protein)
- CAALFM_C206890CA (uncharacterized protein)
- CAALFM_C208850CA (uncharacterized protein)
- CAALFM_C210070WA (uncharacterized protein)
- CAALFM_C304350CA (uncharacterized protein)
- CAALFM_C306860CA (aldo-keto reductase superfamily protein)
- CAALFM_C307330WA (uncharacterized protein)
- CAALFM_C400380WA (D-arabinose 1-dehydrogenase (NAD(P)(+)))
- CAALFM_C400610WA (uncharacterized protein)
- CAALFM_C405390WA (glyoxylate reductase)
- CAALFM_C503770CA (uncharacterized protein)
- CAALFM_C505140WA (2-dehydropantoate 2-reductase)
- CAALFM_C602480WA (NADP-dependent alcohol dehydrogenase)
- CAALFM_C603240WA (methylglyoxal reductase (NADPH-dependent))
- CAALFM_C603880WA (uncharacterized protein)
- CAALFM_C701050WA (uncharacterized protein)
- CAALFM_C702130WA (short-chain dehydrogenase/reductase)
- CAALFM_C703350CA (aldo-keto reductase superfamily protein)
- CAALFM_CR00710CA (3-oxoacyl-)
- CAALFM_CR01810CA (uncharacterized protein)
- CAALFM_CR09100CA (pyridoxine 4-dehydrogenase)
- CSH1 (Csh1p)
- CYB2 (Cyb2p)
- DLD1 (Dld1p)
- DLD2 (D-lactate dehydrogenase)
- ERG26 (sterol-4-alpha-carboxylate 3-dehydrogenase (decarboxylating))
- ERG27 (3-keto-steroid reductase)
- FDH1 (formate dehydrogenase (NAD+))
- FDH3 (bifunctional alcohol dehydrogenase/S-(hydroxymethyl)glutathione dehydrogenase)
- FOX2 (bifunctional hydroxyacyl-CoA dehydrogenase/enoyl-CoA hydratase)
- GCY1 (glycerol 2-dehydrogenase (NADP(+)))
- GND1 (phosphogluconate dehydrogenase (decarboxylating))
- GOR1 (glyoxylate reductase)
- GPD1 (glycerol-3-phosphate dehydrogenase (NAD(+)))
- GPD2 (Gpd2p)
- GRE2 (Gre2p)
- GRE3 (trifunctional aldehyde reductase/xylose reductase/glucose 1-dehydrogenase (NADP(+)))
- GRP1 (Grp1p)
- GRP2 (Grp2p)
- GUT2 (glycerol-3-phosphate dehydrogenase)
- HIS4 (trifunctional histidinol dehydrogenase/phosphoribosyl-AMP cyclohydrolase/phosphoribosyl-ATP diphosphatase)
- HMG1 (hydroxymethylglutaryl-CoA reductase (NADPH))
- HOM6 (homoserine dehydrogenase)
- HPD1 (Hpd1p)
- IDH1 (isocitrate dehydrogenase (NAD(+)))
- IDH2 (isocitrate dehydrogenase (NAD(+)))
- IDP1 (isocitrate dehydrogenase (NADP(+)))
- IDP2 (isocitrate dehydrogenase (NADP(+)))
- IFD6 (Ifd6p)
- IFE1 (putative dehydrogenase)
- IFE2 (Ife2p)
- IFM3 (Ifm3p)
- ILV5 (ketol-acid reductoisomerase)
- IMH3 (IMP dehydrogenase)
- KSR1 (3-dehydrosphinganine reductase)
- LEU2 (3-isopropylmalate dehydrogenase)
- LPG20 (aldo-keto reductase superfamily protein)
- LYS12 (homoisocitrate dehydrogenase)
- MAE1 (malate dehydrogenase (oxaloacetate-decarboxylating))
- MDH1 (malate dehydrogenase)
- MDH1-1 (malate dehydrogenase)
- MDH1-3 (malate dehydrogenase)
- SER33 (phosphoglycerate dehydrogenase)
- SOU1 (Sou1p)
- XYL2 (L-iditol 2-dehydrogenase)
